TG(20:4(8Z,11Z,14Z,17Z)/18:3(6Z,9Z,12Z)/o-18:0)
Homo sapiens, Harmonizome dataset HMDB Metabolites of Enzymes

Link: http://www.hmdb.ca/metabolites/HMDB55620
Set type: metabolite
Association: protein-metabolite associations by manual literature curation
Measurement: association by literature curation

Genes (34):
- APOA1 (apolipoprotein A1)
- APOA4 (apolipoprotein A4)
- APOA5 (apolipoprotein A5)
- APOB (apolipoprotein B)
- APOC3 (apolipoprotein C3)
- APOE (apolipoprotein E)
- CD36 (CD36 molecule (CD36 blood group))
- CEL (carboxyl ester lipase)
- CES1 (carboxylesterase 1)
- CETP (cholesteryl ester transfer protein)
- CPT1A (carnitine palmitoyltransferase 1A)
- CPT1B (carnitine palmitoyltransferase 1B)
- CPT2 (carnitine palmitoyltransferase 2)
- DGAT1 (diacylglycerol O-acyltransferase 1)
- DGAT2 (diacylglycerol O-acyltransferase 2)
- LIPA (lipase A, lysosomal acid type)
- LIPC (lipase C, hepatic type)
- LIPE (lipase E, hormone sensitive type)
- LIPF (lipase F, gastric type)
- LIPG (lipase G, endothelial type)
- LPL (lipoprotein lipase)
- MGLL (monoglyceride lipase)
- MOGAT1 (monoacylglycerol O-acyltransferase 1)
- MOGAT2 (monoacylglycerol O-acyltransferase 2)
- MOGAT3 (monoacylglycerol O-acyltransferase 3)
- MTTP (microsomal triglyceride transfer protein)
- P4HB (prolyl 4-hydroxylase subunit beta)
- PLB1 (phospholipase B1)
- PNLIP (pancreatic lipase)
- PNLIPRP1 (pancreatic lipase related protein 1)
- PNLIPRP2 (pancreatic lipase related protein 2 (gene/pseudogene))
- PNPLA3 (patatin like domain 3, 1-acylglycerol-3-phosphate O-acyltransferase)
- PNPLA4 (patatin like domain 4, phospholipase and triacylglycerol lipase)
- SLC27A1 (solute carrier family 27 member 1)
